PMC7267026 F3
Homo sapiens, Enrichr library PFOCR Pathways 2023

Study: PMC7267026
Set type: genes read from a pathway figure of a published paper
Resource: https://pfocr.wikipathways.org/

Genes (20):
- TRAF5 (TNF receptor associated factor 5)
- UBXN1 (UBX domain protein 1)
- TRIM21 (tripartite motif containing 21)
- SMURF1 (SMAD specific E3 ubiquitin protein ligase 1)
- RAC1 (Rac family small GTPase 1)
- TRAF2 (TNF receptor associated factor 2)
- TBK1 (TANK binding kinase 1)
- OGT (O-linked N-acetylglucosamine (GlcNAc) transferase)
- TRAF3 (TNF receptor associated factor 3)
- TRIM31 (tripartite motif containing 31)
- PCBP1 (poly(rC) binding protein 1)
- PPM1A (protein phosphatase, Mg2+/Mn2+ dependent 1A)
- TTLL12 (tubulin tyrosine ligase like 12)
- NLRP11 (NLR family pyrin domain containing 11)
- MAVS (mitochondrial antiviral signaling protein)
- MARCHF8 (membrane associated ring-CH-type finger 8)
- OTUD4 (OTU deubiquitinase 4)
- TRAF6 (TNF receptor associated factor 6)
- NLK (nemo like kinase)
- FAF1 (Fas associated factor 1)
